Organism: Escherichia coli K-12
Source: Gene Ontology annotations
Aspect: biological process
Evidence codes: IBA biological aspect of ancestor; IEA electronic annotation; IMP mutant phenotype

Genes annotated directly (3):
- damX (cell division protein DamX): involved in, IEA
- dedD (cell division protein DedD): acts upstream of or within, IMP PMID:19684127 | involved in, IEA; IBA
- minD (Z-ring positioning protein MinD): involved in, IEA

Further genes annotated to more specific terms (25):
ftsA, ftsB, ftsE, ftsI, ftsK, ftsL, ftsN, ftsQ, ftsW, ftsX, ftsZ, minC, minE, pal, slmA, tolA, tolB, tolQ, tolR, yihA, zapA, zapB, zapC, zapD, zipA

GO term: cytokinetic process
A cellular process that is involved in cytokinesis (the division of the cytoplasm of a cell and its separation into two daughter cells).
Identifier: GO:0032506
Parent terms: is a cell cycle process; part of cytokinesis
Child terms with annotated genes: division septum site selection (4); cytokinesis, division site positioning (1); cell septum assembly (26)
